Gene list: Transposable Element Silencing (GO:0010526)
Species: Homo sapiens
Database: Enrichr library GO Biological Process 2026
Set type: genes annotated to a Gene Ontology biological process
Resource: http://www.geneontology.org/

Genes (30):
APOBEC3A APOBEC3B APOBEC3C APOBEC3F APOBEC3G APOBEC3H ASZ1 BTBD18 DNMT3L MORC2 MOV10 MPHOSPH8 PIWIL2 PIWIL4 PPHLN1 RESF1 SETDB1 SIRT6 SIRT7 SMYD5 TASOR TEX15 TEX19 TNRC18 TUT4
TUT7 UBR2 ZFP92 ZNF91 ZNF93
